Organism: Homo sapiens
Source: Enrichr library GO Biological Process 2026
Set type: genes annotated to a Gene Ontology biological process
Resource: http://www.geneontology.org/

Genes (32):
ACP3, APP, C3, CAV2, CCL5, CHGA, DRD3, EDN1, F2, GPER1, GRP, GSK3A, HIF1A, KLK14, KLK5, KLK6, LRRK2, MRAP, MRAP2, NECAB2, NOS1, NRXN1, PDE6G, PDE6H, PHB1,
PKD2, POMC, PRKCA, PRKD1, RGS2, SLC39A14, VPS35

Set: Positive Regulation of G Protein-Coupled Receptor Signaling Pathway (GO:0045745)
